GO term: negative regulation of endodermal cell differentiation
Species: Xenopus tropicalis
Database: Gene Ontology annotations
Description: Any process that stops, prevents or reduces the frequency, rate or extent of endodermal cell differentiation.
Identifier: GO:1903225
Synonyms: down regulation of endoderm cell differentiation; down regulation of endodermal cell differentiation; down-regulation of endoderm cell differentiation; down-regulation of endodermal cell differentiation; downregulation of endoderm cell differentiation; downregulation of endodermal cell differentiation
Parent terms: is a negative regulation of cell differentiation; is a regulation of endodermal cell differentiation
Regulates: negatively regulates endodermal cell differentiation
Child terms with annotated genes: negative regulation of endodermal cell fate specification (1)
Aspect: biological process
Evidence codes: IEA electronic annotation

Genes annotated directly (1):
- dusp4 (dual specificity phosphatase 4): acts upstream of or within, IEA

Further genes annotated to more specific terms (1):
- foxi1 (forkhead box I1)
